Organism: Mus musculus
Source: Mouse Genome Informatics, Mammalian Phenotype annotations of single-gene genotypes

Genes whose perturbation gives this phenotype (5):
- Pdia6 (protein disulfide isomerase associated 6): Pdia6<em1Btlr>/Pdia6<m1Btlr> PMID:31985756
- Tcim (transcriptional and immune response regulator): Tcim<tm1Icle>/Tcim<tm1Icle> PMID:24937306
- Zfand2b (zinc finger, AN1 type domain 2B): Zfand2b<tm1Otin>/Zfand2b<tm1Otin> PMID:26692333
- Ociad1 (OCIA domain containing 1): Ociad1<tm1.1Msin>/Ociad1<tm1.1Msin> PMID:30952670
- Kras (Kras proto-oncogene, GTPase): Kras<tm4.1Bbd>/Kras<tm4.1Bbd> PMID:25359213

Phenotype: increased granulocyte monocyte progenitor cell number
increase in the number of a hematopoietic progenitor cell that is committed to the granulocyte and monocyte lineages; these cells are CD123-positive, and do not express Gata1 or Gata2 but do express C/EBPa, and Pu.1
Identifier: MP:0013696
Synonyms: increased CFU-GM cell number; increased colony forming unit granulocyte macrophage cell number; increased GMP cell number; increased granulocyte-macrophage progenitor cell number; increased granulocyte/monocyte precursor cell number; increased granulocyte/monocyte progenitor cell number
Parent terms: is a abnormal granulocyte monocyte progenitor cell number
